# pilomyxoid astrocytoma

Organism: Homo sapiens
Source: Harmonizome dataset DISEASES Text-mining Gene-Disease Association Evidence Scores
Set type: disease
Association: gene-disease associations from automated text-mining of biomedical literature
Measurement: association by text-mining

Genes (10):
- KIAA1549 (KIAA1549)
- DOCK6 (dedicator of cytokinesis 6)
- IGF2BP3 (insulin like growth factor 2 mRNA binding protein 3)
- MON1A (MON1 vesicular trafficking associated A)
- NF1 (neurofibromin 1)
- MGMT (O-6-methylguanine-DNA methyltransferase)
- RBFOX3 (RNA binding fox-1 homolog 3)
- NES (nestin)
- BCR (BCR activator of RhoGEF and GTPase)
- SYP (synaptophysin)
